Organism: Rattus norvegicus
Source: PathWhiz, Enrichment Map gene sets
Note: members projected from human orthologs

Genes (5):
Fbp2, Aldoc, Pfkm, Aldob, Tpi1l2

Pathway: Fructose Intolerance, Hereditary
Identifier: PW121913
